Organism: Rattus norvegicus
Source: Rat Genome Database disease ontology annotations
Evidence codes: ISO sequence orthology

Genes annotated directly (56):
- Gatad2b (GATA zinc finger domain containing 2B): ISO from ClinVar PMID:25741868
- Fgfr3 (fibroblast growth factor receptor 3): ISO from ClinVar PMID:10053006
- Kcnv2 (potassium voltage-gated channel modifier subfamily V member 2): ISO from ClinVar PMID:17896311
- Dmd (dystrophin): ISO from ClinVar PMID:10909857
- Fbn2 (fibrillin 2): ISO from ClinVar PMID:30311386
- Trpv4 (transient receptor potential cation channel, subfamily V, member 4): ISO from ClinVar PMID:15152081
- Rhoa (ras homolog family member A): ISO from ClinVar PMID:25741868
- Hdac8 (histone deacetylase 8): ISO from ClinVar PMID:21320778
- Pik3ca (phosphatidylinositol-4,5-bisphosphate 3-kinase, catalytic subunit alpha): ISO from ClinVar PMID:15016963
- Kdm3b (lysine demethylase 3B): ISO from ClinVar PMID:25741868
- Lins1 (lines homolog 1): ISO from ClinVar PMID:28492532
- Snapc4 (small nuclear RNA activating complex, polypeptide 4): ISO from ClinVar PMID:36965478
- Vars2 (valyl-tRNA synthetase 2, mitochondrial): ISO from ClinVar PMID:25741868
- Col1a2 (collagen type I alpha 2 chain): ISO from ClinVar PMID:28492532
- Ankrd11 (ankyrin repeat domain 11): ISO from ClinVar PMID:21782149
- Slc25a4 (solute carrier family 25 member 4): ISO from ClinVar PMID:25741868
- Rlim (ring finger protein, LIM domain interacting): ISO from ClinVar PMID:25741868
- Hgsnat (heparan-alpha-glucosaminide N-acetyltransferase): ISO from ClinVar PMID:25741868
- Mn1 (MN1 proto-oncogene, transcriptional regulator): ISO from ClinVar PMID:31834374
- Smarca4 (SWI/SNF related BAF chromatin remodeling complex subunit ATPase 4): ISO from ClinVar PMID:25741868
- Arid1b (AT-rich interaction domain 1B): ISO from ClinVar PMID:17576681
- Pex6 (peroxisomal biogenesis factor 6): ISO from ClinVar PMID:15542397
- Puf60 (poly-U binding splicing factor 60): ISO from ClinVar PMID:25741868
- Gli2 (GLI family zinc finger 2): ISO from ClinVar PMID:25741868
- Sgsh (N-sulfoglucosamine sulfohydrolase): ISO from ClinVar PMID:25741868
- Kif1a (kinesin family member 1A): ISO from ClinVar PMID:25265257
- Chd7 (chromodomain helicase DNA binding protein 7): ISO from ClinVar PMID:16400610
- Myo18b (myosin XVIIIb): ISO from ClinVar PMID:25741868
- Dyrk1a (dual specificity tyrosine phosphorylation regulated kinase 1A): ISO from ClinVar PMID:25741868
- Sp3 (Sp3 transcription factor): ISO from ClinVar PMID:25741868
- Pcgf2 (polycomb group ring finger 2): ISO from ClinVar PMID:25533962
- Wbp11 (WW domain binding protein 11): ISO from ClinVar PMID:25741868
- Gjb2 (gap junction protein, beta 2): ISO from ClinVar PMID:10376574
- Mipep (mitochondrial intermediate peptidase): ISO from ClinVar PMID:25741868
- Kat6a (lysine acetyltransferase 6A): ISO from ClinVar PMID:17374998
- Mycn (MYCN proto-oncogene, bHLH transcription factor): ISO from ClinVar PMID:25741868
- Ube3b (ubiquitin protein ligase E3B): ISO from ClinVar PMID:23687348
- Nhs (NHS actin remodeling regulator): ISO from ClinVar PMID:14564667
- Nexmif (neurite extension and migration factor): ISO from ClinVar PMID:25741868
- Set (Set nuclear proto-oncogene): ISO from ClinVar PMID:25741868
- Plcb4 (phospholipase C, beta 4): ISO from ClinVar PMID:25741868
- Tbck (TBC1 domain containing kinase): ISO from ClinVar PMID:25741868
- Rnu6atac (RNA, U6atac small nuclear): ISO from ClinVar PMID:25741868
- Fgfr2 (fibroblast growth factor receptor 2): ISO from ClinVar PMID:10067911
- Zic3 (Zic family zinc finger 3): ISO from CTD PMID:17127413
- Pmp22 (peripheral myelin protein 22): ISO from ClinVar PMID:10399754
- Actb (actin, beta): ISO from ClinVar PMID:25741868
- Tet3 (tet methylcytosine dioxygenase 3): ISO from ClinVar PMID:25741868
- Gldc (glycine decarboxylase): ISO from ClinVar PMID:25741868
- Fgfr1 (Fibroblast growth factor receptor 1): ISO from ClinVar PMID:16757108
- Scn2a (sodium voltage-gated channel alpha subunit 2): ISO from ClinVar PMID:25741868
- Xylt2 (xylosyltransferase 2): ISO from ClinVar PMID:26027496
- Syt1 (synaptotagmin 1): ISO from ClinVar PMID:15456828
- Fbn1 (fibrillin 1): ISO from ClinVar PMID:16571647
- Ecel1 (endothelin converting enzyme-like 1): ISO from ClinVar PMID:23261301
- Npc1 (NPC intracellular cholesterol transporter 1): ISO from ClinVar PMID:28492532

Genes annotated directly: ISO from ClinVar (9):
Ahdc1, Brwd3, Csnk2b, Dscam, Ehmt1, Fat4, Frmpd4, Gdi1, Papss1

Further genes annotated to more specific terms (4):
Akt2, Col11a2, Gja1, Hoxb1

Disease: Facial Asymmetry
Congenital or acquired asymmetry of the face.
Identifier: DOID:9008797
Synonyms: Facial Asymmetries
Parent terms: is a Anatomical Pathological Conditions
Child terms with annotated genes: Hereditary Congenital Facial Paresis (1); Oculodentodigital Dysplasia, Autosomal Recessive (2); Facial Hemihypertrophy (2); Hemifacial Myohyperplasia (1)
